# endoplasmic reticulum unfolded protein response

Organism: Homo sapiens
Source: Harmonizome dataset GO Biological Process Annotations 2025
Set type: biological process
Association: gene-biological process associations from curated gene annotations
Measurement: association by literature curation

The series of molecular signals generated as a consequence of the presence of unfolded proteins in the endoplasmic reticulum (ER) or other ER-related stress; results in changes in the regulation of transcription and translation. (Gene Ontology, GO_0030968)

Genes (49):
- AMFR (autocrine motility factor receptor)
- ASB11 (ankyrin repeat and SOCS box containing 11)
- ATF4 (activating transcription factor 4)
- ATF6 (activating transcription factor 6)
- ATF6B (activating transcription factor 6 beta)
- BHLHA15 (basic helix-loop-helix family member a15)
- CDK5RAP3 (CDK5 regulatory subunit associated protein 3)
- CREB3L1 (cAMP responsive element binding protein 3 like 1)
- CREB3L4 (cAMP responsive element binding protein 3 like 4)
- CREBZF (CREB/ATF bZIP transcription factor)
- DDIT3 (DNA damage inducible transcript 3)
- DERL1 (derlin 1)
- DERL2 (derlin 2)
- DERL3 (derlin 3)
- DNAJC10 (DnaJ heat shock protein family (Hsp40) member C10)
- EDEM2 (ER degradation enhancing alpha-mannosidase like protein 2)
- EDEM3 (ER degradation enhancing alpha-mannosidase like protein 3)
- EIF2AK3 (eukaryotic translation initiation factor 2 alpha kinase 3)
- EIF2S1 (eukaryotic translation initiation factor 2 subunit alpha)
- ERMP1 (endoplasmic reticulum metallopeptidase 1)
- ERN1 (endoplasmic reticulum to nucleus signaling 1)
- ERN2 (endoplasmic reticulum to nucleus signaling 2)
- HERPUD1 (homocysteine inducible ER protein with ubiquitin like domain 1)
- HERPUD2 (HERPUD family member 2)
- HSPA5 (heat shock protein family A (Hsp70) member 5)
- MANF (mesencephalic astrocyte derived neurotrophic factor)
- MBTPS1 (membrane bound transcription factor peptidase, site 1)
- MBTPS2 (membrane bound transcription factor peptidase, site 2)
- NFE2L2 (NFE2 like bZIP transcription factor 2)
- PARP16 (poly(ADP-ribose) polymerase family member 16)
- PARP6 (poly(ADP-ribose) polymerase family member 6)
- PARP8 (poly(ADP-ribose) polymerase family member 8)
- PTPN1 (protein tyrosine phosphatase non-receptor type 1)
- QRICH1 (glutamine rich 1)
- RHBDD2 (rhomboid domain containing 2)
- RNF7 (ring finger protein 7)
- RPAP2 (RNA polymerase II associated protein 2)
- SELENOS (selenoprotein S)
- SERP1 (stress associated endoplasmic reticulum protein 1)
- SERP2 (stress associated endoplasmic reticulum protein family member 2)
- TBL2 (transducin beta like 2)
- TMBIM4 (transmembrane BAX inhibitor motif containing 4)
- TMTC4 (transmembrane O-mannosyltransferase targeting cadherins 4)
- VAPB (VAMP associated protein B and C)
- VCP (valosin containing protein)
- VSIG2 (V-set and immunoglobulin domain containing 2)
- WFS1 (wolframin ER transmembrane glycoprotein)
- XBP1 (X-box binding protein 1)
- YOD1 (YOD1 deubiquitinase)

Link: http://amigo.geneontology.org/amigo/term/GO:0030968
